skeletal muscle satellite cell proliferation
Homo sapiens, miEAA, miRPathDB GO Biological process mature

microRNAs (6):
hsa-miR-29b-3p, hsa-miR-125b-5p, hsa-miR-148a-3p, hsa-miR-152-3p, hsa-miR-629-5p, hsa-miR-125a-5p
